Organism: Homo sapiens
Source: MSigDB 2026.2.Hs, GO biological process

Members (1321):
AASS, ACE2, ACTR6, ACTRT1, ACVR2B, AEBP1, AEBP2, AHR, AHRR, AICDA, AJUBA, ALX1, AMOT, AMOTL2, ANKRD1, ANKRD2, ANXA4, APBB1, APBB2, APEX1, APOBEC3A, APOBEC3B, APOBEC3C, APOBEC3D, APOBEC3F,
APOBEC3G, APOBEC3H, APP, AR, ARID4A, ARID4B, ARID5A, ARID5B, ARK2N, ARX, ASAH1, ASCL1, ASCL2, ASCL3, ASCL4, ASCL5, ATF2, ATF3, ATF4, ATF5, ATF7, ATF7IP, ATN1, ATOH8, ATP8B1,
ATXN1, ATXN1L, AURKB, BACH1, BACH2, BAHD1, BAP1, BASP1, BATF3, BCL11A, BCL3, BCL6, BCL6B, BCL7A, BCLAF1, BCOR, BCORL1, BEND3, BEND5, BEND6, BHLHE40, BHLHE41, BIN1, BIRC5, BMAL1,
BMI1, BMP2, BMP4, BMP6, BMP7, BPTF, BRCA1, BRD7, BRMS1, BRMS1L, BTAF1, BTG2, BTRC, C1D, C1QBP, CABIN1, CALCA, CALR, CAPN3, CASP8AP2, CAV1, CBFA2T2, CBFA2T3, CBFB, CBX2,
CBX3, CBX4, CBX5, CBX6, CBX7, CBX8, CBY1, CC2D1A, CC2D1B, CCAR1, CCAR2, CCDC85B, CCND1, CD36, CD38, CDC73, CDK5, CDK5R1, CDKL5, CDKN2A, CDX2, CDY1, CDY1B, CDY2A, CDY2B,
CDYL, CDYL2, CEBPA, CEBPB, CEBPG, CENPF, CGGBP1, CHD3, CHD4, CHD5, CHD8, CIART, CIC, CIITA, CIPC, CIRSR, CITED1, CITED2, CLOCK, CNBP, CNOT1, CNOT2, CNOT7, COMMD1, COMMD6,
COMMD7, COPS2, COQ7, CPEB3, CREB1, CREB3L1, CREBBP, CREBRF, CREBZF, CREG1, CREM, CRY1, CRY2, CRYAB, CRYM, CSF2, CTBP1, CTBP2, CTCF, CTNNB1, CTNNBIP1, CTNND1, CTR9, CUL2, CUX1,
CUX2, CXXC5, DAB2, DAB2IP, DACH1, DACT1, DAXX, DCAF1, DDIT3, DDX20, DDX21, DDX5, DDX54, DEAF1, DEDD2, DEPDC1, DICER1, DKK1, DKK3, DLG1, DLL4, DLX1, DLX4, DMAP1, DMBX1,
DMRT1, DNAJA3, DNAJB1, DNAJB4, DNMT1, DNMT3A, DNMT3B, DNMT3L, DPF2, DR1, DRAP1, DUSP15, DUSP22, DUSP26, E2F1, E2F4, E2F5, E2F6, E2F7, E2F8, E4F1, EAPP, EDN1, EDNRB, EED,
EFNA1, EHMT1, EHMT2, EID1, EID2, EID2B, ELANE, ELF2, ELF3, ELK3, ELK4, ELOB, ELOC, EN1, EN2, ENG, ENO1, EOMES, EP300, EPC1, EPO, EPOP, EREG, ERF, ERN2,
ESR1, ESR2, ESRRA, ESX1, ETS2, ETV3, ETV5, ETV6, ETV7, EZH1, EZH2, EZR, FASLG, FBLN5, FBP1, FCN3, FERD3L, FEZF1, FEZF2, FGFR2, FHL2, FLCN, FLNA, FLYWCH1, FNIP1,
FNIP2, FOSB, FOXA2, FOXC1, FOXC2, FOXD1, FOXD3, FOXE1, FOXG1, FOXH1, FOXJ1, FOXK1, FOXK2, FOXL2, FOXM1, FOXN3, FOXO1, FOXO3, FOXP1, FOXP2, FOXP3, FOXP4, FOXQ1, FOXR1, FOXS1,
FRK, FST, FZD6, GADD45A, GAS6, GATA1, GATA2, GATA3, GATA4, GATA5, GATA6, GATAD2A, GATAD2B, GCLC, GFI1, GFI1B, GLI2, GLI3, GLIS1, GLIS2, GLIS3, GMNN, GPS2, GREM1, GSC,
GSTP1, GTF2IRD1, GZF1, H1-5, HAMP, HAND1, HCFC1, HCFC2, HCLS1, HDAC1, HDAC10, HDAC2, HDAC3, HDAC4, HDAC5, HDAC6, HDAC7, HDAC8, HDAC9, HDGF, HELT, HES1, HES2, HES3, HES4,
HES5, HES6, HES7, HESX1, HEXIM1, HEXIM2, HEY1, HEY2, HEYL, HHEX, HIC1, HIC2, HIF1A, HIF1AN, HINFP, HIPK2, HIRA, HIVEP1, HJV, HMBOX1, HMGA1, HMGA2, HMGB1, HMGB2, HMX1,
HNF1A, HNF4A, HNRNPK, HNRNPL, HNRNPU, HOXA2, HOXA7, HOXB13, HOXB8, HOXD9, HR, HSBP1, HSBP1L1, HSF1, HSF4, HSF5, HSPA1A, HSPA8, ID1, ID2, ID3, ID4, IFI16, IFI27, IFNA2,
IFNG, IFNL1, IGBP1, IGF2, IKZF1, IKZF4, IKZF5, IL33, IL4, ILF3, IMPACT, ING1, ING2, ING4, INPP5K, INSM1, INSM2, IRF1, IRF2, IRF2BP1, IRF2BP2, IRF2BPL, IRF3, IRF7, IRF8,
IRX1, IRX2, IRX3, IRX4, ISL1, ISX, JARID2, JAZF1, JDP2, JPH2, JUN, JUND, KANK2, KAT14, KAT2A, KAT2B, KAT5, KAT6A, KAT6B, KAT8, KCNIP3, KCTD1, KCTD15, KDM1A, KDM2A,
KDM2B, KDM4A, KDM5B, KDM5C, KDM8, KEAP1, KHDRBS1, KLF10, KLF11, KLF12, KLF16, KLF2, KLF3, KLF4, KLF7, KLF8, KMT5A, KRABD1, KRABD4, KRABD5, L3MBTL1, L3MBTL2, L3MBTL3, L3MBTL4, LANCL2,
LARP7, LBH, LCOR, LDB1, LDB2, LEF1, LEFTY1, LEP, LHX1, LHX9, LILRB4, LIMD1, LIMS1, LIN37, LIN52, LIN54, LIN9, LMCD1, LMO4, LOXL2, LOXL3, LRRFIP1, LYAR, MACROH2A1, MACROH2A2,
MAD2L2, MAEL, MAF, MAF1, MAFB, MAFF, MAFG, MAFK, MAGEA1, MAGEA10, MAGEA11, MAGEA12, MAGEA13P, MAGEA2, MAGEA2B, MAGEA3, MAGEA4, MAGEA6, MAGEA8, MAGEA9, MAGEA9B, MAGEB1, MAGEB10, MAGEB16, MAGEB17,
MAGEB18, MAGEB2, MAGEB3, MAGEB4, MAGEB5, MAGEB6, MAGEB6B, MAGEC1, MAGEC2, MAGEC3, MAGED1, MAGED2, MAGED4, MAGED4B, MAGEE1, MAGEE2, MAGEF1, MAGEH1, MAGEL2, MAP2K5, MAP3K10, MAX, MAZ, MBD1, MBD2,
MBD3, MBD3L1, MBD3L2, MBD3L2B, MBD3L3, MBD3L4, MBD3L5, MBIP, MBTD1, MCPH1, MDFI, MDFIC, MDFIC2, MDM2, MDM4, MECOM, MECP2, MED1, MED13, MED25, MEF2A, MEF2C, MEIS2, MEN1, MESP1,
MGA, MIDEAS, MIER1, MIER2, MIER3, MIR101-1, MIR128-1, MITF, MLIP, MLX, MLXIPL, MMP12, MNT, MNX1, MORC3, MOSPD1, MSC, MSX1, MSX2, MTA1, MTA2, MTA3, MTDH, MTERF3, MTF2,
MUC1, MXD1, MXD3, MXD4, MXI1, MYB, MYBBP1A, MYC, MYOZ1, MYOZ2, MYPOP, MYT1L, MZF1, N4BP2L2, NAB1, NAB2, NACA, NACC1, NACC2, NANOG, NCK1, NCK2, NCOA5, NCOR1, NCOR2,
NDN, NDUFA13, NEDD4, NELFA, NELFB, NELFCD, NELFE, NEUROG3, NFATC2, NFATC3, NFATC4, NFE2L1, NFE2L3, NFIB, NFIC, NFIL3, NFIX, NFKB1, NFKB2, NFKBIA, NFX1, NIBAN2, NIF3L1, NIPBL, NKAP,
NKRF, NKX2-1, NKX2-5, NKX3-1, NKX3-2, NKX6-1, NKX6-2, NKX6-3, NMNAT1, NOC2L, NOG, NONO, NOP53, NOTCH1, NOTCH4, NPAS1, NPAT, NR0B1, NR0B2, NR1D1, NR1D2, NR1H2, NR1H3, NR1H4, NR1I2,
NR1I3, NR2C1, NR2C2, NR2E1, NR2F1, NR2F2, NR2F6, NR3C1, NR4A2, NR4A3, NR6A1, NRG1, NRIP1, NSD1, NSMCE3, NUPR2, OGT, ORC2, OSR1, OSR2, OTP, OTUD7B, OVOL1, OVOL2, OVOL3,
PA2G4, PAF1, PARP1, PARP10, PARP14, PARP15, PARP9, PASD1, PATZ1, PAWR, PAX2, PAX4, PAX6, PAX9, PBXIP1, PCGF1, PCGF2, PCGF6, PDCD4, PDE2A, PDGFB, PDX1, PEG3, PER1, PER2,
PER3, PEX14, PFDN5, PHB1, PHB2, PHC1, PHC2, PHC3, PHF1, PHF12, PHF14, PHF19, PHF21A, PHF24, PHF6, PIAS1, PIAS2, PIAS3, PIAS4, PITX1, PITX2, PLA2G10, PLAGL1, PLCB1, PLK1,
PLK3, PML, POLE3, POU1F1, POU2F1, POU3F3, POU4F1, POU4F2, POU5F1, POU6F1, PPARA, PPARD, PPARG, PPHLN1, PPID, PPM1A, PPM1F, PPP1CA, PPP1R10, PPP1R13L, PRAME, PRAMEF1, PRAMEF10, PRAMEF11, PRAMEF12,
PRAMEF13, PRAMEF14, PRAMEF15, PRAMEF17, PRAMEF18, PRAMEF19, PRAMEF2, PRAMEF20, PRAMEF22, PRAMEF25, PRAMEF26, PRAMEF27, PRAMEF33, PRAMEF4, PRAMEF5, PRAMEF6, PRAMEF7, PRAMEF8, PRAMEF9, PRDM1, PRDM11, PRDM12, PRDM16, PRDM2, PRDM5,
PRDM6, PRDM8, PRDX5, PRICKLE1, PRKN, PRMT5, PRMT6, PRNP, PROP1, PROX1, PRRX1, PSEN1, PSMD10, PSPC1, PTCH1, PTPRC, PTPRK, PURA, PURB, QARS1, RALY, RANBP2, RARA, RARB, RARG,
RASD1, RB1, RBAK, RBBP4, RBBP7, RBBP8, RBFOX2, RBL1, RBL2, RBPJ, RBX1, RCOR1, RCOR2, RCOR3, RECQL5, RELA, RELB, RERE, REST, RFC1, RFX3, RIF1, RING1, RIOX1, RIOX2,
RIPPLY1, RIPPLY2, RIPPLY3, RITA1, RLIM, RN7SK, RNF168, RNF2, RNF8, RORB, RORC, RPL10, RPL23, RPS14, RPS6KA5, RREB1, RRP8, RSF1, RTF1, RUNX1, RUNX1T1, RUNX2, RUNX3, RUVBL2, RXRA,
RYBP, SALL1, SAMD1, SAMD11, SAMD7, SAP130, SAP18, SAP30, SAP30L, SARS1, SATB1, SBNO2, SCAF4, SCAF8, SCAI, SCMH1, SCML1, SCML2, SCML4, SCRT1, SCRT2, SDCBP, SDR16C5, SEMA4D, SET,
SETD5, SETDB2, SF1, SFMBT1, SFMBT2, SFPQ, SFRP1, SFRP2, SFRP4, SGF29, SHC1, SHH, SHOX2, SIAH2, SIK1, SIN3A, SIN3B, SINHCAF, SIRT1, SIRT2, SIRT6, SIRT7, SIX3, SIX4, SIX5,
SKI, SKIL, SKOR1, SKOR2, SKP1, SLA2, SMAD2, SMAD3, SMAD4, SMAD5, SMAD7, SMARCA2, SMARCA4, SMARCA5, SMARCC2, SMARCE1, SMO, SMTNL1, SMURF2, SMYD1, SMYD2, SMYD3, SNAI1, SNAI2, SNAI3,
SNCA, SNW1, SNX6, SOX1, SOX10, SOX11, SOX12, SOX13, SOX14, SOX15, SOX18, SOX2, SOX21, SOX3, SOX30, SOX4, SOX6, SOX7, SOX8, SOX9, SP100, SP2, SP3, SP5, SPDEF,
SPEN, SPI1, SPINDOC, SRC, SREBF2, SRF, SRSF2, SSX1, STAT1, STAT3, STRN3, SUDS3, SUFU, SUMO1, SUMO4, SUPT4H1, SUPT5H, SUV39H1, SUV39H2, SUZ12, TADA3, TAF1, TAF3, TAF7, TAF9B,
TBL1X, TBL1XR1, TBL1Y, TBR1, TBX15, TBX18, TBX2, TBX20, TBX21, TBX22, TBX3, TBX6, TBXT, TCEAL7, TCERG1, TCF21, TCF23, TCF3, TCF4, TCF7, TCF7L2, TCFL5, TCP10L, TDP2, TENM2,
TET1, TFAP2A, TFAP2B, TFAP2C, TFAP4, TFDP1, TFDP2, TFEC, TGFB1, TGIF1, TGIF2, TGIF2LX, TGIF2LY, THAP1, THAP11, THAP5, THAP7, THRA, THRB, TIMELESS, TLE1, TLE2, TLE3, TLE4, TLE5,
TLE6, TLE7, TMBIM6, TMPRSS6, TNF, TNFRSF4, TNFSF11, TNFSF4, TNP1, TOB1, TOB2, TP53, TP63, TPR, TRAF6, TRERF1, TRIB1, TRIB3, TRIM11, TRIM22, TRIM24, TRIM27, TRIM28, TRIM33, TRIM37,
TRIM6, TRIM66, TRO, TRPS1, TRPV1, TRPV4, TSC22D4, TSG101, TSHZ3, TWIST1, TWIST2, UBE2D1, UBE2D3, UBE2I, UHRF1, UIMC1, URI1, USP2, USP9X, UXT, VAX1, VAX2, VDR, VEGFA, VGLL4,
VHL, VPS72, VSX2, WDR5, WDR82, WFS1, WNT4, WNT5A, WT1, WTIP, WWC1, WWC2, WWC3, WWP1, WWP2, WWTR1, XBP1, XCL1, XPO1, XRCC5, XRCC6, YAF2, YAP1, YBX3, YEATS2,
YWHAB, YWHAQ, YWHAZ, YY1, ZBED2, ZBED6, ZBTB1, ZBTB10, ZBTB12, ZBTB14, ZBTB16, ZBTB17, ZBTB18, ZBTB2, ZBTB20, ZBTB21, ZBTB25, ZBTB26, ZBTB32, ZBTB33, ZBTB34, ZBTB35, ZBTB37, ZBTB38, ZBTB39,
ZBTB4, ZBTB45, ZBTB46, ZBTB49, ZBTB5, ZBTB6, ZBTB7A, ZBTB7B, ZBTB8A, ZC3H12A, ZC3H4, ZC3H6, ZC3H8, ZEB1, ZEB2, ZFHX3, ZFP36, ZFP90, ZFP92, ZFPM1, ZFPM2, ZFTA, ZGLP1, ZGPAT, ZHX1,
ZHX2, ZHX3, ZIC2, ZKSCAN3, ZMYM2, ZMYM5, ZMYND11, ZMYND15, ZMYND8, ZNF107, ZNF117, ZNF12, ZNF132, ZNF133, ZNF134, ZNF136, ZNF140, ZNF141, ZNF148, ZNF154, ZNF155, ZNF174, ZNF175, ZNF177, ZNF182,
ZNF189, ZNF202, ZNF205, ZNF208, ZNF211, ZNF217, ZNF219, ZNF221, ZNF222, ZNF223, ZNF224, ZNF225, ZNF226, ZNF234, ZNF235, ZNF239, ZNF24, ZNF25, ZNF253, ZNF254, ZNF256, ZNF263, ZNF267, ZNF268, ZNF274,
ZNF281, ZNF282, ZNF284, ZNF304, ZNF318, ZNF33A, ZNF33B, ZNF345, ZNF350, ZNF354B, ZNF354C, ZNF366, ZNF396, ZNF397, ZNF418, ZNF423, ZNF425, ZNF429, ZNF431, ZNF438, ZNF451, ZNF469, ZNF473, ZNF485, ZNF492,
ZNF493, ZNF497, ZNF503, ZNF512B, ZNF528, ZNF530, ZNF536, ZNF540, ZNF541, ZNF550, ZNF551, ZNF558, ZNF559-ZNF177, ZNF568, ZNF572, ZNF589, ZNF595, ZNF600, ZNF608, ZNF639, ZNF652, ZNF653, ZNF658, ZNF658B, ZNF665,
ZNF667, ZNF668, ZNF675, ZNF678, ZNF682, ZNF683, ZNF688, ZNF692, ZNF695, ZNF703, ZNF706, ZNF717, ZNF718, ZNF724, ZNF726, ZNF727, ZNF728, ZNF729, ZNF732, ZNF736, ZNF737, ZNF746, ZNF747, ZNF750, ZNF76,
ZNF776, ZNF777, ZNF782, ZNF800, ZNF808, ZNF814, ZNF816, ZNF818P, ZNF827, ZNF836, ZNF841, ZNF845, ZNF85, ZNF892, ZNF91, ZNF92, ZNF93, ZNF98, ZNF99, ZP3, ZSCAN10

Gene list: GOBP_NEGATIVE_REGULATION_OF_RNA_BIOSYNTHETIC_PROCESS
negative regulation of RNA biosynthetic process
Exact source: GO:1902679
